Gene set: mammary gland tumor cell line
Species: Homo sapiens
Database: Harmonizome dataset TISSUES Text-mining Tissue Protein Expression Evidence Scores
Set type: tissue
Association: protein-tissue associations from automated text-mining of biomedical literature
Measurement: association by text-mining

Genes (1219):
ERBB2 ESR1 EGFR ERBB3 AKT1 PGR TP53 ERBB4 CCND1 TYMS CDH1 CASP3 EIF3A CDKN1A MUC1 KLK10 BRCA1 BAX PARP1 MTOR CD44 SRC CDK2 GRB7 ANXA5
BIRC5 PTEN IGF1 HSP90AA1 IGFBP3 KLK5 STAT3 CDK4 RRP1B AR CD24 MMP2 HRAS IGF1R TNFSF10 PIP HELB BCL2L1 MMP9 FN1 BCAR3 TGFB1 TOP1 PIK3CA IGHV3-30
BCAR1 YBX1 PRIM1 SYNE1 IGFBP5 CYP1A1 CASP8 HSD17B1P1 CASP9 IGFBP2 JUN LGALS3 AREG HSPA4 BCL2 HDAC9 CDK1 DNAPTP3 CTSD SMARCE1 RPS6KB1 PLAU CDKN1B H2AX PLEKHA8
ESR2 SIPA1 AIRIM S100A7 CDKN3 KLK14 KLK6 SMAD4 H2BC17 CWC25 INS PPM1D FOS EXOSC6 CDK6 HSPH1 TFF1 PLEKHB1 CCNB1 SRARP AHR GABARAP CYP1B1 ANKRD12 NCOR1
MDM2 ODC1 PLK1 HBEGF FGFR4 KLHDC7B ETV4 NEK2 NECAP2 EIF2AK3 FASN BAG1 CFAP53 GRB2 BCAS2 SIDT1 STAT5B GPER1 SCGB2A2 HDAC1 BRCA2 ZNF146 TASP1 BTC HIF1A
RUNDC3B FGD6 H2AC6 XRCC6 PHF20L1 VEGFA MMP14 CAV1 STAT5A APOD RRAS ARK2C NRG2 RB1 HEATR6 PRIMA1 AKT2 BCL2L11 IGFBP6 MYC XIAP MT1G HSD17B1 TRERF1 SMS
DLX4 KLK2 TSPAN5 LDB3 RNASEH2A ELAPOR1 PRKDC ZHX2 PFKFB4 TIMM23B DNMT3B ZEB2 DNMT1 TSPO PCNA TMEM132D MIR21 SLCO2B1 CDH2 TNF PRLR TGFB2 SPHK1 IKBKB UBA1
LOX RARS1 LPAR3 LUC7L YY1 LMNB1 MAPK3 MED24 STAT1 ELF3 RNF152 ZNF451 FLT1 FGF2 DBF4 CAPN11 PDGFD CSF1R H3-7 NRG1 KIFC1 H3-3B H3-3A RNASEL CFTR
ZBTB10 KRT19 PLAT IL6 IGF2 SMUG1 PTPN11 DNAH8 PTK6 TNFRSF10D MCRIP2 KCTD1 HYAL1 NME2 SLC25A43 TIMM50 NME1-NME2 ARV1 APPBP2 SNAI1 HLF EIF4EBP1 GJA1 MMP1 EPCAM
GSTP1 PKD1L1 FGFR1 PTPA KCNJ3 JAK2 MIR203A ZMYM4 TFAP2A BECN1 RASSF1 CRABP2 PHB1 GHRH TYRO3 SPMAP2 HPRT1 RARG CBR4 ADGRF5 KLK13 MMP7 MFGE8 ALCAM ATG7
B4GALT4 ARHGAP8 MAGED4B MAGED4 CSN1S1 KAT7 GADD45A ZEB1 VDR IRF1 SLC39A9 PLG TENT5A CRYZ MTMR11 TOP3A MAPK8 CA9 SFRP1 AIFM1 PXN THBS1 KRT8 RB1CC1 USP32
STAT6 CAT PDCL2 RET PHB2 MMP27 NUS1 SULT1E1 RBBP4 PTPN18 REL SPDEF H1-3 IRS1 LMTK3 TIMP1 MNAT1 HOXA5 KLK4 NUCLEOLIN SIAH2 CTSB ST3GAL6 LAMTOR3 SKOR2
FOSL1 GAPDH HNRNPL MX1 SPHK2 IBTK UTP20 PTGS2 MAP3K20 COPS5 CALML5 FOXO1 IGFBP1 TTK PHLDA3 TXNL1 MBTPS1 ADAM23 KCNJ5 CDC42 TUBA1A DDX5 UBE2C PFN1 SAFB2
URI1 BIRC2 PDZD4 HSD17B2 TF MYBBP1A GDI2 IGFBP7 CITED4 PIK3IP1 FOXA1 CXCL8 ALB ARHGAP32 MT1E S1PR4 CYP4Z1 LPAR2 DLC1 FGFR2 ZYX NR3C1 ERP29 PSMD11 FGFBP1
GREB1 IGSF11 MMP13 LGALS3BP AKR1B1 APAF1 TRIP10 MKNK1 PTPRD PTPN12 IFNB1 ARSH KAT2B KIFC3 ATF3 DHPS KLK11 HGF HNRNPK SLC39A10 KLK3 YBX3 RPLP0 LIMD1 PI16
RELA CLCA2 DHFR OXTR FOXM1 RAPGEF1 PDCD5 RAD51D DSEL CDC37 SRGAP1 RARA ADAM17 FASLG NELFB HSD3B1 ANAPC4 TIAM1 STS P4HA2 RBMS1 MTTP SLC8B1 NAT1 ENOX2
CTNNB1 CDC25A TNC BUB1B USP28 IFNA1 H4C3 H4C2 H4C1 H4C6 H4C5 H4C4 H4C12 H4C11 H4C9 H4C8 H4C15 H4C14 LTF SMAD2 ITGA6 PTTG1 H4C13 H4C16 CHEK1
HOXA10 INSR RAD51 RAC3 SERPINB9 RBP1 GRN RPLP2 GDF15 LYVE1 RAC1 KMT2B CALM3 ADAM10 KIF1C CALM2 SDC1 SST MS4A1 CALM1 DDX17 RPS6 GPC2 HNF4A CSRP1
P4HA1 ELAVL1 MAP3K3 CTBP1 BIK MMP3 PACSIN3 GSTA3 NMU IRS2 SELE GSTA4 GSTA2 SULF1 CSF2RB C19orf12 GSTA1 ADAM15 FGF17 PSMB6 RASGRP4 CSN2 AURKA CCBE1 RIC8A
CYP2W1 NAP1L4 AKR1B10 ADAM28 XAF1 POLR3B SGK1 VASH2 KRAS PRKN DNAJA1 VEGFC IL4 STARD3 PPP1R13B DNTT S100A14 IL1A VIP CBL LGALS7 TNS1 ARHGAP18 KMT5C TNS3
ATM CSK MESD FNBP1 MCL1 GFPT2 PSMC3IP CILK1 TBXT FGF1 ABCB1 TYMP GJB2 NR1D1 SCGB1D2 SLCO1B3 SOD2 NR0B2 POP4 CDKN1C CDC25C MAP1LC3B FADS1 TIMM23 SQSTM1
MAF1 BMX RPA1 MAPK9 STARD13 LOXL2 F3 CEMIP BRD4 RASIP1 ASAH1 TAOK1 CCNE2 MIR148B MKNK2 APBA1 ONECUT2 FOLR1 SLC2A1 BCAS3 SOX2 SERPINA3 ZNF410 SNAI2 ENPP2
PPP1R13L MIR26B NOC2L DUSP4 CYFIP2 KCNJ12 ZNF703 PIP4K2A GABARAPL1 NANOS1 ASH2L LTBP4 ANXA2 SETD7 NDUFC2 STMN1 STYK1 PSPH CST6 QSOX1 HS3ST1 PMAIP1 GLDC PLEKHF1 MIR222
MT1H CDH13 FANCF RASGRP3 LTBP3 KCNN3 TMBIM4 LTBP2 PSAT1 IL22RA1 H2BC6 H2BC10 G3BP1 IGFBP4 PFKFB3 H2BC8 NAT2 RPL29 GALNT1 TRIP6 DDB2 HSD17B6 FOXP4 EFNA5 TAX1BP1
ATP5PO AJUBA AHCY PRSS8 VIM MIR15B ID4 CDK7 GREM1 ATP6V1C1 CRKL UQCRFS1 OPRD1 SMURF2 SPAM1 HIC1 EP300 CMC1 CXCL12 DEPTOR ICAM4 TSC1 ELOB TRPM8 TP73
TYRP1 SELENOH MAP2K5 SKAP1 KCNH2 TXNRD1 CIP2A RARB STOML2 HAS3 WTIP ACVR1C LONP1 ANLN CCNA1 CLCN2 CCNG2 SERPIND1 EIF5A ICAM5 CCT2 KIF11 PCGF2 HOXB9 KISS1
FXYD5 KISS1R PLEC ALG11 RAB25 NTSR1 TBP RFK COL14A1 TRPS1 H2AC20 H2AC18 H2AC19 CLN3 SAT1 CDC45 PCSK7 CYP4V2 FRZB EPB41 CAND1 CHFR NRIP1 RAB23 CDK11A
UBE3A CBR1 BIRC7 FES ENO1 LIG1 CPAP TPCN1 ANXA6 CCL26 EPOR TOMM40 CD99 ODAM PFN4 CEL LIG4 VDAC2 THBD CDC7 PSME3 PANX3 DNAJC6 TTL CHMP2A
PTPN13 LDLR MTX2 TGFBR1 ALDH3A1 NEK1 EGLN3 ATG4C MUCL1 EPHB6 LASP1 CTSS PLAC1 HELLS LPP MIR19A H1-0 IRF2 DCTD ARRB1 COX8A CASP5 DPYD PHLDA2 DYNC1I2
POR APRT LOXL3 PTP4A2 LPA FUT2 APOB GGCT CCAR2 PFN2 ARHGEF25 KIF2A CDC14A LTA NRDC WNT2 EMP2 SENP6 POLDIP3 RPL19 LOXL4 PROS1 NDC80 CA10 MMP17
GGA3 ADK ST8SIA1 RPL13A MCM3 IPO7 TCEA1 OXSM EIF3H APOC3 RBP2 BCL2L12 SRGAP2 IGLV2-14 CD82 PRODH PLA2G4A UGDH DLG5 DGUOK HNRNPF NPY5R EEF1A2 PVALB LCOR
LPAR4 SLC67A1 COL4A1 RBBP8 STIM1 PTPRK ATP12A DUSP10 SULT1A1 S100A10 ATP4A SPP1 LAMB1 CDC25B SARS1 TOPBP1 PRSS21 HMGB2 RECQL4 BMPR1B FBXO17 CRK HMGB3 FBLN1 SLC2A14
JAG2 CMKLR2 CTNNA3 TENM4 CUL7 TPGS2 ATP2B2 PBK DHODH BBC3 TJP1 SLC6A14 MAP2K1 RPL34 FABP7 RNPEP TMX1 TLN2 PDIA3 BCKDHB CAND2 FAIM2 CRIPTO HNRNPH1 CDC16
RRAS2 RIN1 VDAC1 HAX1 FUT3 RGS19 TXN MTA3 TAF8 TACC1 TOX PPID RAB31 HSPA8 NME4 NME3 ST3GAL1 CTCF CDC6 PYGO2 SLC27A1 WRN PAK2 PTP4A1 HMGA1
CLDN1 PURA PTPRA ARHGAP4 CKS2 SLC15A3 GNPDA1 TFAP2C TFPI KCNG1 EIF2AK2 PIN1 NR4A1 SRGAP3 FOXL2 GPC1 ADD1 NR1H3 SPINT2 DAOA ATP2C2 MMP19 AKAP4 BTK ISG15
OGFR CLCN3 PGAM1 DPP9 HAGH SWAP70 KLK8 TNS2 RAD23B SMAD3 SULT2A1 ARNT ENG CD6 NUP98 MST1 IGHG1 SAFB CEACAM1 KHSRP IFNAR2 PIK3CB WWTR1 MIR183 CYP2S1
ENDOG RHEB HYAL2 RFC2 KIF5A MX2 MITF SLC19A3 LMO1 PIWIL1 PRKD2 ARTN APOA1 KSR1 CKAP5 MAGEE1 CALY SERPINB3 NAB2 PHGDH TXNIP HPSE DPP8 MUC16 CBX5
SOX4 ENGASE BLMH SEPTIN9 SSH1 DAG1 RNF115 GSTM3 SLC29A1 CRIP1 ITGB1 FOSB ST3GAL4 BACE2 RAD9A IKBKE ING1 NEXN CD3D ECM1 MN1 WNT5A PSMD10 FGF4 PAG1
CDH11 RAC2 CSPG4 CTNNA1 AHNAK TNKS CXCL16 F11R CST4 HSD17B14 NHERF1 ZFP36 PMEL PGRMC1 ZFP42 SHMT1 ORAI1 IL13 MAPK11 PAPSS1 P2RY6 LDHA KRT1 TFDP3 CFH
DBI MYL9 TOP2A EIF4G1 EPHB4 BARD1 RNASET2 SLC5A7 SLC19A2 ATP2B3 MMP24 KPNA2 INSIG1 CCNC INPP5A CASP7 RFC5 HNRNPM ST6GAL1 FOXQ1 ANXA4 NEU3 GPR148 EIF2AK4 PPP1R1B
XRCC5 EIF4B ADSS2 LAMP2 HNRNPD TOMM20 F8 REST MMEL1 KIF1A MIR17 RFC3 FZD7 G0S2 MLANA PDGFC MAPKAPK2 ECE1 FOXP2 AMT SELP UBE2S ITPR3 EPHA2 GRAP2
AMOT RFC4 SOS1 SIRT2 RGS16 AURKB MUC2 S1PR2 ITGA3 MMP16 ITGA4 CUX1 KLHL27 DIABLO PSAP ITGB8 LRP5 CASD1 PLCB1 NOCT CNTN5 TWIST1 GCNT4 MARK3 ITGB6
DHDH ABCC8 COL18A1 CSF1 GM2A CCN5 AGPS TRIM24 ETS2 DNASE2 MCM7 CUL4A POLI PKLR CD74 CD9 SELPLG CSPG5 YES1 TNFRSF10A ID1 CD46 TDO2 ENPEP STK3
ITGA2 EPHA4 TOP2B ADAM9 KHDRBS1 GLB1 SIL1 TPD52 COPB2 MMUT GATA3 NR6A1 SLCO1B1 CACNA1H UBE2H FDXR HVCN1 ITGB7 ZNF217 XBP1 ASRGL1 GCLC ITPR1 DCK MUC7
NBPF1 THRA CYB5R3 RRM1 MCAM TSG101 NMT1 FLT4 TEK LIG3 P4HTM HAS2 KNTC1 TFRC OCLN SSTR2 PDGFRB SERPINE1 XRCC3 EGLN2 SCAP PYGB CTNND1 PYGL PAX8
MANF NNMT NME1 BORA AMD1 PYGM CDA PKM UBE2K SOX18 PCCA APOA2 PTPRJ NDST1 PAK4 F2R DDR1 ERV3-1 BANF1 OAS1 FHL2 SRPX2 PLK4 SRI AGR2
NCOA3 CA4 LAMA3 CHPF FGD1 SREBF1 GCNT1 HSP90AB1 LRPAP1 MAP2K4 TJP3 BMP4 KAT5 CD14 HSPB1 STK26 FZD5 HAS1 KLF10 MZF1 TRPM6 DNMT3A IL2RA HSPA5 CEBPB
VEGFB PIAS3 RNF31 GCNT2 NUTM1 MMP28 RAP1A GSS RAD51C MMP12 FBLN5 GLS CD55 CSTA ESRRA CYLD AXIN2 KLF6 HECA DHRS2 MACF1 LALBA CENPF BCL3 MAP3K7
KRT9 FOXC2 MTM1 KLF5 BMP7 CD276 USP9X HLA-A HSP90B1 RPS6KA1 KDM1A TGFB3 NADK CLDN4 PTPN1 CASK HOXB4 CD59 UHRF1
